FASTKD3 (Homo sapiens): relations recorded in curated interaction databases

FASTKD3 interacts with ABHD10 (BioGRID) [PMID 32877691]; ACAA2 (IntAct) [PMID 20869947]; ACADVL (IntAct) [PMID 20869947]; ACAT1 (IntAct) [PMID 20869947]; ACOT1 (BioGRID) [PMID 32877691]; ACOT2 (BioGRID) [PMID 32877691]; ACTB (IntAct) [PMID 20869947]; AFG3L2 (BioGRID) [PMID 32877691]; AGK (BioGRID) [PMID 28712724]; AGTRAP (IntAct/BioGRID) [PMID 25416956]; ALDH18A1 (IntAct) [PMID 20869947]; ATP1A1 (IntAct) [PMID 20869947]; ATP5F1A (IntAct) [PMID 20869947]; ATPAF1 (BioGRID) [PMID 32877691]; BSG (IntAct/BioGRID) [PMID 26186194, 28514442, 33961781]; CD80 (BioGRID) [PMID 33961781]; CLEC2D (BioGRID) [PMID 33961781]; CLPX (IntAct) [PMID 20869947]; CPS1 (IntAct) [PMID 20869947]; CS (BioGRID) [PMID 34079125]; CXCR4 (BioGRID) [PMID 33961781]; DAP3 (IntAct/BioGRID) [PMID 20869947, 32877691]; DBT (BioGRID) [PMID 32877691]; DHX30 (IntAct/BioGRID) [PMID 20869947, 32877691]; DLST (IntAct/BioGRID) [PMID 20869947, 32877691].
FASTKD3 interacts with DNAJA1 (IntAct) [PMID 20869947]; DNAJA3 (IntAct) [PMID 20869947]; ECHS1 (IntAct) [PMID 20869947]; ECI1 (IntAct) [PMID 20869947]; EEF1A1 (IntAct) [PMID 20869947]; ELAC2 (BioGRID) [PMID 32877691]; ERAL1 (IntAct/BioGRID) [PMID 20869947, 32877691]; ETFA (IntAct/BioGRID) [PMID 20869947, 32877691]; ETFB (IntAct/BioGRID) [PMID 20869947, 32877691]; FAM9B (IntAct/BioGRID) [PMID 25416956, 31515488]; FASTKD2 (IntAct) [PMID 20869947]; FECH (IntAct) [PMID 20869947]; FLG2 (BioGRID) [PMID 32877691]; GFM1 (IntAct) [PMID 20869947]; GLS (IntAct) [PMID 20869947]; GLUD1 (IntAct) [PMID 20869947]; GPR182 (BioGRID) [PMID 33961781]; GRSF1 (BioGRID) [PMID 32877691]; GYPA (BioGRID) [PMID 33961781]; HADHA (IntAct) [PMID 20869947]; HADHB (IntAct) [PMID 20869947]; HCST (BioGRID) [PMID 33961781]; HIBADH (IntAct) [PMID 20869947]; HNRNPA3 (BioGRID) [PMID 32877691]; HNRNPAB (BioGRID) [PMID 32877691].
FASTKD3 interacts with HNRNPDL (BioGRID) [PMID 32877691]; HSD17B10 (IntAct) [PMID 20869947]; HSPA5 (IntAct) [PMID 20869947]; HSPA9 (IntAct) [PMID 20869947]; HSPD1 (IntAct/BioGRID) [PMID 20869947, 32877691]; IARS2 (IntAct/BioGRID) [PMID 20869947, 32877691]; IDH2 (IntAct) [PMID 20869947]; IDH3A (IntAct) [PMID 20869947]; IL12RB1 (BioGRID) [PMID 33961781]; KGD4 (BioGRID) [PMID 32877691]; KIR2DS2 (BioGRID) [PMID 26186194]; KLRC1 (BioGRID) [PMID 33961781]; KRT5 (BioGRID) [PMID 32877691]; KRT6A (BioGRID) [PMID 32877691]; KRT77 (BioGRID) [PMID 32877691]; LAMP3 (IntAct/BioGRID) [PMID 28514442, 33961781]; LARS2 (BioGRID) [PMID 32877691]; LETM1 (BioGRID) [PMID 32877691]; LRPPRC (IntAct/BioGRID) [PMID 20869947, 32877691]; MAGEA12 (IntAct/BioGRID) [PMID 25416956]; MAGEA8 (BioGRID) [PMID 33961781]; MCCC1 (IntAct) [PMID 20869947]; MCCC2 (IntAct) [PMID 20869947]; MMAB (BioGRID) [PMID 32877691]; MRPL12 (BioGRID) [PMID 32877691].
FASTKD3 interacts with MRPL15 (BioGRID) [PMID 32877691]; MRPL21 (BioGRID) [PMID 32877691]; MRPL24 (BioGRID) [PMID 32877691]; MRPL28 (BioGRID) [PMID 32877691]; MRPL37 (BioGRID) [PMID 32877691]; MRPL4 (BioGRID) [PMID 32877691]; MRPL41 (BioGRID) [PMID 32877691]; MRPL42 (BioGRID) [PMID 32877691]; MRPL43 (BioGRID) [PMID 32877691]; MRPL44 (BioGRID) [PMID 32877691]; MRPL45 (BioGRID) [PMID 32877691]; MRPL47 (BioGRID) [PMID 32877691]; MRPL49 (BioGRID) [PMID 32877691]; MRPL50 (BioGRID) [PMID 32877691]; MRPL53 (BioGRID) [PMID 32877691]; MRPL9 (BioGRID) [PMID 32877691]; MRPS10 (BioGRID) [PMID 32877691]; MRPS11 (BioGRID) [PMID 32877691]; MRPS14 (BioGRID) [PMID 32877691]; MRPS16 (BioGRID) [PMID 32877691]; MRPS17 (BioGRID) [PMID 32877691]; MRPS18B (BioGRID) [PMID 32877691]; MRPS18C (BioGRID) [PMID 32877691]; MRPS2 (IntAct/BioGRID) [PMID 20869947, 32877691]; MRPS22 (IntAct/BioGRID) [PMID 20869947, 32877691].
FASTKD3 interacts with MRPS23 (BioGRID) [PMID 32877691]; MRPS24 (BioGRID) [PMID 32877691]; MRPS25 (BioGRID) [PMID 32877691]; MRPS26 (BioGRID) [PMID 32877691]; MRPS27 (BioGRID) [PMID 32877691]; MRPS28 (BioGRID) [PMID 32877691]; MRPS31 (IntAct/BioGRID) [PMID 20869947, 32877691]; MRPS33 (BioGRID) [PMID 32877691]; MRPS34 (BioGRID) [PMID 32877691]; MRPS35 (BioGRID) [PMID 32877691]; MRPS5 (BioGRID) [PMID 32877691]; MRPS6 (BioGRID) [PMID 32877691]; MRPS7 (BioGRID) [PMID 32877691]; MRPS9 (BioGRID) [PMID 32877691]; MTHFD1L (IntAct) [PMID 20869947]; MTIF2 (BioGRID) [PMID 32877691]; MTNAP1 (BioGRID) [PMID 32877691]; MTO1 (IntAct) [PMID 20869947]; MUC20 (IntAct/BioGRID) [PMID 28514442, 33961781]; NDUFA12 (BioGRID) [PMID 32877691]; NDUFA2 (BioGRID) [PMID 32877691]; NDUFA5 (BioGRID) [PMID 32877691]; NDUFA6 (BioGRID) [PMID 32877691]; NDUFA7 (BioGRID) [PMID 32877691]; NDUFA9 (BioGRID) [PMID 32877691].
FASTKD3 interacts with NDUFAF4 (BioGRID) [PMID 32877691]; NDUFS1 (IntAct/BioGRID) [PMID 20869947, 32877691]; NDUFS2 (BioGRID) [PMID 32877691]; NDUFS3 (BioGRID) [PMID 32877691]; NDUFS6 (BioGRID) [PMID 32877691]; NDUFS7 (BioGRID) [PMID 32877691]; NDUFS8 (BioGRID) [PMID 32877691]; NDUFV1 (BioGRID) [PMID 32877691]; NDUFV2 (BioGRID) [PMID 32877691]; NDUFV3 (BioGRID) [PMID 32877691]; NME4 (BioGRID) [PMID 32877691]; NPY2R (IntAct/BioGRID) [PMID 28514442, 33961781]; OGDH (BioGRID) [PMID 32877691]; OSTM1 (BioGRID) [PMID 33961781]; OXA1L (BioGRID) [PMID 32877691]; P2RY10 (BioGRID) [PMID 33961781]; PCK2 (IntAct) [PMID 20869947]; PDHA1 (BioGRID) [PMID 32877691, 34079125]; PLAUR (BioGRID) [PMID 26186194]; PMPCB (IntAct) [PMID 20869947]; PNPT1 (IntAct/BioGRID) [PMID 20869947, 32877691]; POLDIP2 (IntAct) [PMID 20869947]; POLG (IntAct) [PMID 20869947]; POLRMT (IntAct) [PMID 20869947]; PPIF (BioGRID) [PMID 32877691].
FASTKD3 interacts with PRORP (BioGRID) [PMID 32877691]; PTCD1 (IntAct) [PMID 20869947]; PTCD3 (BioGRID) [PMID 32877691]; PYCR1 (IntAct/BioGRID) [PMID 20869947, 32877691]; PYCR2 (IntAct/BioGRID) [PMID 20869947, 32877691]; RAB14 (IntAct) [PMID 20869947]; RAB1B (IntAct) [PMID 20869947]; RBMX (BioGRID) [PMID 32877691]; RPS18 (IntAct) [PMID 20869947]; RPS3 (IntAct) [PMID 20869947]; SDHA (IntAct) [PMID 20869947]; SHC1 (IntAct) [PMID 20869947]; SHMT2 (IntAct/BioGRID) [PMID 20869947, 32877691]; SIAE (BioGRID) [PMID 26186194]; SLAMF1 (IntAct/BioGRID) [PMID 28514442]; SLC25A5 (IntAct) [PMID 20869947]; SLIRP (BioGRID) [PMID 32877691]; SPACA1 (IntAct/BioGRID) [PMID 26186194, 28514442, 33961781]; SUCLG2 (IntAct) [PMID 20869947]; TACO1 (BioGRID) [PMID 32877691]; TARS2 (IntAct) [PMID 20869947]; TIMM44 (BioGRID) [PMID 32877691]; TMEM9 (BioGRID) [PMID 33961781]; TNFSF13 (BioGRID) [PMID 33961781]; TRAP1 (IntAct) [PMID 20869947].
FASTKD3 interacts with TRMT10C (BioGRID) [PMID 32877691]; TUFM (IntAct) [PMID 20869947]; VARS2 (BioGRID) [PMID 32877691]; VHL (BioGRID) [PMID 21942715]; VTN (IntAct/BioGRID) [PMID 28514442, 33961781]; VWA8 (IntAct) [PMID 20869947].